Organism: Homo sapiens
Source: DisGeNET, all sources
Class: Finding

Score 0.1 to 0.3 (6):
EMD FHL1 LMNA SYNE2 SYNE1 TMEM43

Disease: Absent muscle fiber emerin
UMLS: C4022628
